# thermotolerance: decreased

Organism: Candida albicans SC5314
Source: Candida Genome Database phenotype annotations

The ability to survive a period of exposure to extremely high temperature (heat shock).

Genes whose perturbation gives this phenotype (23):
- HFL1 (DNA polymerase epsilon noncatalytic subunit): null, homozygous diploid, classical genetics PMID:39207097; reduction of function, heterozygous diploid, classical genetics, N-terminal deletion mutant phenocopies null mutant PMID:39207097
- ULP2 (SUMO protease): null, homozygous diploid, classical genetics, solid YPD medium at 39 deg PMID:36574460
- DPB4 (DNA polymerase epsilon noncatalytic subunit): null, homozygous diploid, classical genetics PMID:39207097
- MNN22 (Mnn22p): null, homozygous diploid, classical genetics, YPD agar plates, 42 degrees C PMID:23633946
- HST3 (NAD-dependent histone deacetylase): null, heterozygous diploid, classical genetics, 42 deg C PMID:23417560
- RAD51 (recombinase): null, homozygous diploid, classical genetics, heat 37 deg PMID:37080389
- TPK1 (cAMP-dependent protein kinase catalytic subunit TPK1): null, homozygous diploid, classical genetics PMID:19391100
- BCY1 (cAMP-dependent protein kinase regulatory subunit): null, heterozygous diploid, classical genetics PMID:19391100; null, homozygous diploid, classical genetics, 40 deg C PMID:39998251
- WSS1: null, homozygous diploid, classical genetics, slow growth at 42 deg PMID:37080389; reduction of function, homozygous diploid, classical genetics, phenocopies null mutant; slow growth at 42 deg PMID:37080389
- FMP28: null, homozygous diploid, classical genetics, displays growth defects at 37 and 42 deg C PMID:40586563
- HSP21 (Hsp21p): null, homozygous diploid, classical genetics PMID:22685587
- HSP104 (chaperone ATPase): null, homozygous diploid, classical genetics PMID:22635920
- MNN26 (Mnn26p): null, homozygous diploid, classical genetics, YPD agar plates incubated at 42 degrees C PMID:23633946
- GAR1 (H/ACA snoRNP pseudouridylase subunit): null, homozygous diploid, classical genetics, cannot grow at 37 or 40.5 deg C PMID:41105619
- RHT1: null, homozygous diploid, classical genetics, cannot grow at 40.5 deg C PMID:41105619
- NTH1 (alpha,alpha-trehalase NTH1): null, heterozygous diploid, classical genetics, heat shock at 50 deg C, decreased ability to recover from heat shock PMID:9421900
- POL32 (DNA polymerase delta subunit): reduction of function, homozygous diploid, classical genetics, 42 deg C PMID:36601868; null, homozygous diploid, classical genetics, 42 deg C PMID:36601868
- MKC1 (mitogen-activated serine/threonine-protein kinase): null, homozygous diploid, classical genetics, defective acquisition of thermotolerance PMID:9493378
- MNN23 (Mnn23p): null, homozygous diploid, classical genetics, YPD agar plates, 42 degrees C PMID:23633946
- YAF9 (Yaf9p): reduction of function, homozygous diploid, classical genetics, cannot grow at 42 deg PMID:38376217
- TRR1 (thioredoxin-disulfide reductase): repressible, heterozygous diploid, classical genetics, under repression, grows poorly at 37 deg C and cannot grow at 40 deg C PMID:42574622
- CTA8 (stress-responsive transcription factor): repressible, heterozygous diploid, classical genetics, exposure to elevated temperature, decreased viability after heat shock PMID:19818013; repressible, heterozygous diploid, classical genetics, exposure to 30-45 deg C for 30 min, decreased viability after heat shock PMID:19818013
- PDE2 (3',5'-cyclic-nucleotide phosphodiesterase): null, homozygous diploid, classical genetics, increased sensitivity to heat shock PMID:17614954
